Transcription factor: ZNF793 (zinc finger protein 793)
Species: Homo sapiens
Database: ChEA3 tissue library, other lower GI
Content: genes co-expressed with the factor in samples of this tissue

Co-expressed genes (300):
YIPF4, DDX46, ZBTB25, ZNF431, ARID4B, DNAL1, MPV17L, SLC35E3, USP8, ZNF506, ZBTB8A, MTA3, GOSR1, ZNF383, ZNF8, FBXL20, PNPT1, ZNF26, RPP14, ZNF791, C3orf62, ZNF556, CD200, SGO2, ZNF774,
ZNF713, TAF1D, VASH2, METTL2B, EXPH5, TMEM68, TRIM72, ZNF99, ZNF382, SRP19, C17orf75, LYRM7, AC025335.1, SGK3, FAM227A, SAG, AP4S1, UPF2, CFAP97D1, METTL21A, HSPA4L, PRP4K, SENP7, DHFR2, SLTM,
C5AR2, NPFFR1, DRC8, LRRC57, C15orf40, ORC6, NEK5, ZNF567, AK9, ZNF432, RBM39, PGBD4, MTO1, ZBTB8B, RNPC3, ZNF844, PHACTR4, ANKRD18A, CCDC122, YPEL1, PLA2G2C, SHTN1, CRPPA, ZNF70, MITD1,
ZNF430, DCDC1, BBOF1, SCAND2P, RASEF, RSPH3, GABPB2, ARB2A, ZNF302, RSRC2, ZNF283, LINC02210, YTHDC1, DPPA4, TRAPPC2, CSPP1, ERC2, FRMPD1, TADA2A, RNF115, NEMF, XPNPEP3, ZNF891, IFT56, ZNF7,
ZNF396, ZFP42, FAM221A, ZNF554, ZNF101, CACNA1A, WDR31, CRYZL1, CNR2, ATP6AP1L, MCF2L2, CEP126, P2RX5-TAX1BP3, TSPAN10, HINFP, BDP1, DUSP28, ZNF677, ANKRD12, ATXN3, IFT54, SREK1, CFAP221, CICP27, IHO1,
CCDC191, NUBPL, HELB, ZNF675, RBBP6, TRIM73, ACBD7, TTPAL, CFAP251, CA5B, GPATCH2, RP11-346I3.2, ODF2L, LARP1B, RPS6KA5, DYNC1I2, TATDN3, RP11-307A17.2, TMEM161B, ERCC4, DNAAF1, ZNF665, CHST12, ZNF726, LDHAL6A,
SLC25A33, RHD, GPALPP1, ZNF329, CCR4, ZNF566, MEMO1, AC069542.1, SRGAP1, ZNF397, TSGA10, SMARCC1, ZNF850, RFC1, OTUD7B, TMEM192, GDPGP1, MAGI1, GEMIN6, CEBPZOS, LYPD5, ZNF268, AFG2A, SPRYD4, ZNF419,
RP11-383F6.1, TMEM40, ZNF440, EFCAB11, ZCCHC8, PRXL2C, RBM25, FAM177A1, PTGR2, USP49, CTB-167G5.6, FBXO27, RP11-570L14.1, ETFBKMT, RPL32P3, ZNF681, AC073065.3, SLC26A8, ZNF426, BBS5, RP5-1000K24.2, LRCH3, SAMD15, CCDC90B, TSLIG3C,
LRRC2, PTPN2, OR7D2, ZNF619, DZANK1, ZBTB43, AGO3, RP11-680E19.1, AP003068.18, WHAMM, POLN, CEP104, ZNF273, KIAA1958, TBCCD1, STPG1, RP11-2I17.1, MTDH, DCDC2, SLAMF6, PPIG, ZNF320, ZNF347, ZNF714, CDK11A,
HNRNPA1P54, ANAPC16, ZNF527, GMEB1, FCF1, ELMOD1, C2CD3, SEC62, ELOCP33, KIR3DX1, FBXO48, RIMS2, RGSL1, SIRT5, ATP6V0A2, GYG2P1, CYP1A2, HOGA1, ATAD5, MRPS17P1, FRRS1L, PRRG4, SYAP1, ATCAY, RAD51D,
KIF3A, AHI1, ATXN2, GFOD2, CCL16, MYT1L, FBXW12, NETO2, MCPH1, ZNF724, DMAC2L, WDR76, MLANA, RNFT2, TOGARAM2, FBXW10, SLC4A8, POLK, C6orf163, SH2D3A, ZNF829, FAM161A, RSBN1L, ZNF486, ZKSCAN3,
NMNAT1, DBR1, GTF2IRD2, SDCCAG8, AC019109.1, AC110926.4, FBXO22, PCDHA10, ZNF100, KCNG4, FAM133B, HEBP2, MANSC1, MGC2752, F2RL3, METAP2, RBM22P2, RP11-1223D19.1, RP11-111M22.2, KBTBD12, ZNF611, RYR3, RP11-531F16.3, ANKRD36B, NBPF9
